# Solute carrier family 24 (SLC24)

Organism: Homo sapiens
Source: HGNC gene groups

References: PMID:23506883.

Members (5):
SLC24A4 SLC24A5 SLC24A1 SLC24A2 SLC24A3

Identifier: HGNC group 2175
Parent terms: subgroup of Solute carrier families (SLC)
